# Up Reg Glex Mda231

Organism: Homo sapiens
Source: Enrichr library Enrichr Users Contributed Lists 2020
Set type: gene lists contributed by users
Resource: https://maayanlab.cloud/Enrichr

Genes (127):
TIMCC, RFK, SLC25A33, AHSA1, MIR222, LIN52, AKR1C2, SLC7A11, LCN6, NAV3, MIR221, RASD1, SLCO2B1, OSGIN1, HSPB8, LRRC69, SLC30A1, OTUD1, CACYBP, IER5, NGF, SUN3, MAP1B, DKK1, GADD45A,
SLC26A7, ARRDC1, E2F4, TNFRSF12A, PAK1IP1, RCBTB1, HES1, CDKN2AIP, GLRX2, GCNT2, GNPDA1, AKR1C4, MLYCD, RGS2, CDC25A, ZFAND2A, OAF, MAP2, GOT1, HMOX1, SIGMAR1, SCRT2, FAM78B, CHORDC1, ITPRIP,
MARS2, ATF3, DNAJB4, KLF15, ME1, IDH1, FKBP5, MRPL18, EYA4, ARC, ID2, PHLDA1, SNAI1, ATP6V0A2, HDAC9, UBB, DNAJB1, PNPT1, FBXO30, ASNS, OTUD6B, TRIM16, AKR1C3, SERPINH1, DUSP2,
HSPB1, STIP1, AKR1C1, TXNRD1, SNAI2, RND3, MIR22HG, TRIM16L, PSAT1, SESN2, EBNA1BP2, AKR1B15, CSF2, AKR1B10, GCLM, SLC3A2, GPAT3, SRXN1, DUSP5, LCP1, SIDT1, CLDN4, SPRY4, CHAC1, BAG3,
ANKRD1, LIMA1, MGST1, EHMT1, KLHL21, PLK2, HSPD1, POPDC3, PHLDA2, ATP6V0D2, MIR22, CRYAB, HSPH1, PRMT3, RN7SK, GEM, AMD1, GIPC2, LAMP3, CD22, ICOSLG, CLDN1, AEN, GLRX3, TMEM38B,
PPIF, LCN10
